Organism: Rattus norvegicus
Source: Gene Ontology annotations
Aspect: biological process
Evidence codes: IMP mutant phenotype; ISO sequence orthology

Genes annotated directly (3):
- Zdhhc2 (zDHHC palmitoyltransferase 2): involved in, IMP PMID:25589740
- Commd1 (copper metabolism domain containing 1): acts upstream of or within, ISO
- Akap5 (A-kinase anchoring protein 5): involved in, ISO

GO term: positive regulation of endosome to plasma membrane protein transport
Any process that activates or increases the frequency, rate or extent of endosome to plasma membrane protein transport.
Identifier: GO:1905751
Synonyms: up regulation of endosome to plasma membrane protein transport; up-regulation of endosome to plasma membrane protein transport; upregulation of endosome to plasma membrane protein transport
Parent terms: is a positive regulation of intracellular protein transport; is a positive regulation of protein localization to plasma membrane; is a regulation of endosome to plasma membrane protein transport; is a positive regulation of endocytic recycling
Regulates: positively regulates endosome to plasma membrane protein transport
